Organism: Homo sapiens
Source: Harmonizome dataset HMDB Metabolites of Enzymes
Set type: metabolite
Association: protein-metabolite associations by manual literature curation
Measurement: association by literature curation

Genes (34):
- APOA1 (apolipoprotein A1)
- APOA4 (apolipoprotein A4)
- APOA5 (apolipoprotein A5)
- APOB (apolipoprotein B)
- APOC3 (apolipoprotein C3)
- APOE (apolipoprotein E)
- CD36 (CD36 molecule (CD36 blood group))
- CEL (carboxyl ester lipase)
- CES1 (carboxylesterase 1)
- CETP (cholesteryl ester transfer protein)
- CPT1A (carnitine palmitoyltransferase 1A)
- CPT1B (carnitine palmitoyltransferase 1B)
- CPT2 (carnitine palmitoyltransferase 2)
- DGAT1 (diacylglycerol O-acyltransferase 1)
- DGAT2 (diacylglycerol O-acyltransferase 2)
- LIPA (lipase A, lysosomal acid type)
- LIPC (lipase C, hepatic type)
- LIPE (lipase E, hormone sensitive type)
- LIPF (lipase F, gastric type)
- LIPG (lipase G, endothelial type)
- LPL (lipoprotein lipase)
- MGLL (monoglyceride lipase)
- MOGAT1 (monoacylglycerol O-acyltransferase 1)
- MOGAT2 (monoacylglycerol O-acyltransferase 2)
- MOGAT3 (monoacylglycerol O-acyltransferase 3)
- MTTP (microsomal triglyceride transfer protein)
- P4HB (prolyl 4-hydroxylase subunit beta)
- PLB1 (phospholipase B1)
- PNLIP (pancreatic lipase)
- PNLIPRP1 (pancreatic lipase related protein 1)
- PNLIPRP2 (pancreatic lipase related protein 2 (gene/pseudogene))
- PNPLA3 (patatin like domain 3, 1-acylglycerol-3-phosphate O-acyltransferase)
- PNPLA4 (patatin like domain 4, phospholipase and triacylglycerol lipase)
- SLC27A1 (solute carrier family 27 member 1)

Gene set: TG(20:4(8Z,11Z,14Z,17Z)/18:0/20:4(8Z,11Z,14Z,17Z))
Link: http://www.hmdb.ca/metabolites/HMDB55551
